microRNA set: positive regulation of protein localization to centrosome
Species: Homo sapiens
Database: miEAA, miRPathDB GO Biological process mature

microRNAs (2):
hsa-miR-155-5p, hsa-miR-186-5p
